Ulnar deviation of the fingers
Homo sapiens, DisGeNET, all sources

UMLS: C0231679
Class: Finding

Score 0.1 to 0.3 (31):
- BCR (BCR activator of RhoGEF and GTPase)
- BMPR1B (bone morphogenetic protein receptor type 1B)
- CRKL (CRK like proto-oncogene, adaptor protein)
- DHCR7 (7-dehydrocholesterol reductase)
- SLC26A2 (solute carrier family 26 member 2)
- FBN2 (fibrillin 2)
- FLNA (filamin A)
- HOXD13 (homeobox D13)
- HRAS (HRas proto-oncogene, GTPase)
- LIFR (LIF receptor subunit alpha)
- MYBPC1 (myosin binding protein C1)
- MYH3 (myosin heavy chain 3)
- PAX3 (paired box 3)
- MAPK1 (mitogen-activated protein kinase 1)
- SALL1 (spalt like transcription factor 1)
- SHOX (SHOX homeobox)
- MAP3K7 (mitogen-activated protein kinase kinase kinase 7)
- TNNI2 (troponin I2, fast skeletal type)
- TNNT3 (troponin T3, fast skeletal type)
- TPM2 (tropomyosin 2)
- WNT7A (Wnt family member 7A)
- GDF5 (growth differentiation factor 5)
- CD96 (CD96 molecule)
- RAB3GAP1 (RAB3 GTPase activating protein catalytic subunit 1)
- RAB3GAP2 (RAB3 GTPase activating non-catalytic protein subunit 2)
- TBX22 (T-box transcription factor 22)
- DACT1 (dishevelled binding antagonist of beta catenin 1)
- KLHL7 (kelch like family member 7)
- ASXL1 (ASXL transcriptional regulator 1)
- NALCN (sodium leak channel, non-selective)
- MYMK (myomaker, myoblast fusion factor)
